Organism: Homo sapiens
Source: Gene Ontology annotations
Aspect: cellular component
Further genes annotated only to more specific terms: 2610
Evidence codes: IBA biological aspect of ancestor; IDA direct assay; IEA electronic annotation; ISS sequence or structural similarity; TAS traceable author statement

Genes annotated directly (17):
- ABCA1 (ATP binding cassette subfamily A member 1): located in, IDA PMID:28373057
- ABCA13 (ATP binding cassette subfamily A member 13): located in, IDA PMID:33478937
- AP3B2 (adaptor related protein complex 3 subunit beta 2): located in, TAS PMID:7671305; IEA
- APPL1 (adaptor protein, phosphotyrosine interacting with PH domain and leucine zipper 1): located in, IDA PMID:21291857
- AQP8 (aquaporin 8): located in, ISS
- COL6A1 (collagen type VI alpha 1 chain): is active in, IEA
- EGFR (epidermal growth factor receptor): located in, IDA PMID:11331309
- GABRR1 (gamma-aminobutyric acid type A receptor subunit rho1): is active in, IEA
- GABRR2 (gamma-aminobutyric acid type A receptor subunit rho2): is active in, IEA
- ITSN1 (intersectin 1): is active in, IBA | located in, IEA
- ITSN2 (intersectin 2): is active in, IBA
- MCOLN1 (mucolipin TRP cation channel 1): is active in, IDA PMID:25130899
- PLCG2 (phospholipase C gamma 2): located in, IDA PMID:11331309
- RAB29 (RAB29, member RAS oncogene family): located in, IDA (part of pericentriolar material; part of T cell) PMID:26021297
- SLC5A1 (solute carrier family 5 member 1): located in, TAS (part of epithelial cell) PMID:14986005
- TMEM163 (transmembrane protein 163): is active in, IDA PMID:25130899
- TYRP1 (tyrosinase related protein 1): located in, IDA PMID:21291857

Genes annotated directly: located in, IEA (4):
- SLC9B2 (solute carrier family 9 member B2)
- SYT1 (synaptotagmin 1)
- LRIG2 (leucine rich repeats and immunoglobulin like domains 2)
- PRKN (parkin RBR E3 ubiquitin protein ligase)

GO term: intracellular vesicle
Any vesicle that is part of the intracellular region.
Identifier: GO:0097708
Parent terms: is a vesicle; is a intracellular membrane-bounded organelle
Child terms with annotated genes: cytoplasmic vesicle (2624)
